Werdnig-Hoffmann disease
Drosophila melanogaster, Alliance of Genome Resources disease annotations

A childhood spinal muscular atrophy that is a severe form and is characterized by muscle weakness onset from birth to six months of age, the inability to sit unassisted and that has material basis in a mutation or deletion in the telomeric copy of the SMN gene, known as SMN1, on chromosome 5q13.

Identifier: DOID:13137
Synonyms: acute spinal muscular atrophy; hereditary motor neuropathy proximal type I; HMN (hereditary motor neuropathy) proximal type I; infantile muscular atrophy; infantile spinal muscular atrophy; progressive muscular atrophy of infancy
Parent terms: is a childhood spinal muscular atrophy
Evidence codes: IEA electronic annotation

Associated genes (2):
- scat (scattered): implicated via orthology, IEA based on Vps54 (Mmu)
- Smn (survival motor neuron): implicated via orthology, IEA based on SMN1 (Hsa), Smn1 (Mmu)
